Organism: Mus musculus
Source: Enrichr library Allen Brain Atlas 10x scRNA 2021
Set type: marker genes of a cell type
Resource: https://portal.brain-map.org/

Up-regulated or higher (12):
Pnoc, Csdc2, Mamld1, Rgmb, Gng4, Marchf3, Vstm2l, Enho, Adra1b, Plppr1, Mir670hg, Sorcs2

Down-regulated or lower (92):
A830018L16Rik, Adcy1, Agbl4, Apba2, Arhgef9, Astn1, Astn2, B3galt1, B4galt6, Bmerb1, Bsn, Cacna1a, Caln1, Camk1d, Cdc50a, Cdr1os, Chd9, Cnksr2, Dgki, Dlg4, Dnajc6, Dnm1, Dock9, Eef1a2, Enc1,
Ensa, Epha6, Exoc4, Faim2, Fam168a, Fbxw7, Fut9, Gpr158, Gramd1b, Hecw1, Ina, Jakmip1, Kcnma1, Kcnq2, Ksr2, Lpgat1, Map1a, Marchf1, Mbnl2, Mctp1, Mrtfb, Nalcn, Nedd4l, Nell2, Nrg3os,
Opcml, Pbx1, Pde4dip, Pgm2l1, Phyhip, Pkia, Pak1, Ppp1r9a, Ppp2r2c, Prickle1, Prickle2, Rbfox1, Rgs17, Rgs7, Rimbp2, Ryr2, Samd12, Scn1b, Scn2b, Scn8a, Sh3bgrl3, Sh3gl2, Sipa1l1, Slc4a10, Slc8a1,
Smim13, Spata7, Srcin1, Stx1b, Stxbp5l, Syt16, Syt4, Tenm4, Tmod2, Tppp, Trim37, Trim9, Trio, Tsc22d1, Uchl1, Unc79, Zfp365

Gene set: Mouse 42 Vip
